fungal-type cell wall organization
Candida parapsilosis CDC317, Gene Ontology annotations

A process that is carried out at the cellular level which results in the assembly, arrangement of constituent parts, or disassembly of the fungal-type cell wall.

Identifier: GO:0031505
Parent terms: is a cell wall organization; is a fungal-type cell wall organization or biogenesis
Child terms with annotated genes: fungal-type cell wall disassembly (4)
Aspect: biological process
Evidence codes: IEA electronic annotation; IMP mutant phenotype

Genes annotated directly (1):
- HAC1 (transcription factor): acts upstream of or within, IMP PMID:30404939

Genes annotated directly: acts upstream of or within, IEA (5):
- CAS5 (Cas5p)
- KRE1 (Kre1p)
- PGA1 (Pga1p)
- PMR1 (Ca(2+)/Mn(2+)-transporting P-type ATPase)
- VAN1 (Van1p)

Further genes annotated to more specific terms (4):
ACF2, CPAR2_700340, ENG1, XOG1
